# PMC5938431 F3

Organism: Homo sapiens
Source: Enrichr library PFOCR Pathways 2023
Set type: genes read from a pathway figure of a published paper
Resource: https://pfocr.wikipathways.org/

Genes (9):
BRIP1, CDK2, IRF1, IRF3, IRF9, ISG15, JAK2, LOX, TYK2

Study: PMC5938431
